Organism: Homo sapiens
Source: Enrichr library Rummagene signatures
Set type: gene sets mined from supplementary tables of open-access papers
Resource: https://rummagene.com/

Labelled up (12):
DBF4 KIF14 MAD2L1 NETO2 FOXM1 MELK BRCA1 CDK1 ECT2 KIF23 BUB1 FBXO5

Gene list: PMC5752532-oncotarget-08-109436-s005.xlsx-Up-Oncogene
Study: PMC5752532
